Organism: Homo sapiens
Source: DISEASES (Jensen lab), knowledge channel; confidence from 1 to 5

Genes annotated directly: confidence 5, MedlinePlus (40):
- ADNP (activity dependent neuroprotector homeobox)
- ANK2 (ankyrin 2)
- ARID1B (AT-rich interaction domain 1B)
- ASH1L (ASH1 like histone lysine methyltransferase)
- ASXL3 (ASXL transcriptional regulator 3)
- CACNA1H (calcium voltage-gated channel subunit alpha1 H)
- CHD2 (chromodomain helicase DNA binding protein 2)
- CHD8 (chromodomain helicase DNA binding protein 8)
- CNTN4 (contactin 4)
- CNTNAP2 (contactin associated protein 2)
- CTNND2 (catenin delta 2)
- DSCAM (DS cell adhesion molecule)
- DYRK1A (dual specificity tyrosine phosphorylation regulated kinase 1A)
- EIF4E (eukaryotic translation initiation factor 4E)
- GABRB3 (gamma-aminobutyric acid type A receptor subunit beta3)
- GRIN2B (glutamate ionotropic receptor NMDA type subunit 2B)
- KATNAL2 (katanin catalytic subunit A1 like 2)
- KCNQ3 (potassium voltage-gated channel subfamily Q member 3)
- KCNQ5 (potassium voltage-gated channel subfamily Q member 5)
- KDM5A (lysine demethylase 5A)
- KDM5B (lysine demethylase 5B)
- MECP2 (methyl-CpG binding protein 2)
- MYT1L (myelin transcription factor 1 like)
- NLGN1 (neuroligin 1)
- NLGN3 (neuroligin 3)
- NRXN1 (neurexin 1)
- POGZ (pogo transposable element derived with ZNF domain)
- PTCHD1 (patched domain containing 1)
- PTEN (phosphatase and tensin homolog)
- RELN (reelin)
- RPL10 (ribosomal protein L10)
- SCN2A (sodium voltage-gated channel alpha subunit 2)
- SHANK2 (SH3 and multiple ankyrin repeat domains 2)
- SHANK3 (SH3 and multiple ankyrin repeat domains 3)
- SYN1 (synapsin I)
- SYN2 (synapsin II)
- SYNGAP1 (synaptic Ras GTPase activating protein 1)
- TBR1 (T-box brain transcription factor 1)
- TMLHE (trimethyllysine hydroxylase, epsilon)
- UBE3A (ubiquitin protein ligase E3A)

Term: ICD10:F8
